Set: Positive Regulation of Viral Life Cycle (GO:1903902)
Species: Homo sapiens
Database: Enrichr library GO Biological Process 2026
Set type: genes annotated to a Gene Ontology biological process
Resource: http://www.geneontology.org/

Genes (21):
TSG101, KPNA2, TRIM38, BSG, KPNA6, TMPRSS2, AXL, TYRO3, TMPRSS4, VPS4A, FMR1, CD209, HMGB1, TRIM11, LGALS9, VPS37B, LGALS1, CLEC4G, P4HB, FURIN, SMPD1
